GO term: regulation of megakaryocyte differentiation
Species: Xenopus tropicalis
Database: Gene Ontology annotations
Description: Any process that modulates the frequency, rate or extent of megakaryocyte differentiation.
Identifier: GO:0045652
Parent terms: is a regulation of myeloid cell differentiation
Regulates: regulates megakaryocyte differentiation
Child terms with annotated genes: negative regulation of megakaryocyte differentiation (1); positive regulation of megakaryocyte differentiation (2)
Aspect: biological process
Evidence codes: ISS sequence or structural similarity

Genes annotated directly (1):
- prmt1 (protein arginine methyltransferase 1): acts upstream of or within, ISS

Further genes annotated to more specific terms (2):
mturn pithd1
